Organism: Dictyostelium discoideum
Source: Gene Ontology annotations
Aspect: molecular function
Evidence codes: IEA electronic annotation

Genes annotated directly (1):
- magA: enables, IEA

GO term: DNA-3-methyladenine glycosylase activity
Catalysis of the reaction: DNA containing 3-methyladenine + H2O = DNA with abasic site + 3-methyladenine. This reaction is the hydrolysis of DNA by cleavage of the N-C1' glycosidic bond between the damaged DNA 3-methyladenine and the deoxyribose sugar to remove the 3-methyladenine, leaving an abasic site.
Identifier: GO:0008725
Synonyms: DNA-3-methyladenine glycosylase I activity
Parent terms: is a DNA-3-methylbase glycosylase activity
